Transcription factor: Stag2 (STAG2 cohesin complex component) (part 2 of 3)
Species: Mus musculus
Database: TFLink, small- and large-scale evidence

Targets, continued:
Gm44501, Gm4707, Gm49342, Gm5111, Gm5113, Gm5141, Gm5148, Gm5444, Gm5447, Gm5468, Gm5617, Gm6034, Gm6658, Gm6793, Gm6871, Gm7008, Gm7168, Gm8113, Gm8206, Gm826, Gm8439, Gm973, Gm9776, Gm9821, Gm9837,
Gm9903, Gm9925, Gm9936, Gm9958, Gm9978, Gmcl1, Gmds, Gmeb1, Gmeb2, Gmfb, Gmfg, Gmip, Gmnn, Gmppa, Gmppb, Gmpr, Gmpr2, Gna11, Gna12, Gna14, Gna15, Gnai1, Gnai2, Gnai3, Gnal,
Gnaq, Gnas, Gnat1, Gnaz, Gnb1, Gnb2, Gnb4, Gne, Gng11, Gng13, Gng2, Gng4, Gng7, Gng8, Gngt2, Gnl1, Gnl2, Gnl3l, Gnpat, Gnpda1, Gnpda2, Gnptab, Gnptg, Gns, Golga1,
Golga3, Golga4, Golga5, Golga7, Golga7b, Golgb1, Golim4, Golm1, Golm2, Golph3, Golph3l, Gon7, Gorab, Gorasp2, Gosr1, Gosr2, Got1, Got2, Gp1bb, Gpaa1, Gpalpp1, Gpam, Gpank1, Gpat2, Gpatch1,
Gpatch11, Gpatch3, Gpatch4, Gpatch8, Gpbp1l1, Gpc2, Gpc3, Gpc4, Gpc6, Gpcpd1, Gpd1l, Gpd2, Gpha2, Gphr, Gpi1, Gpn3, Gpr107, Gpr108, Gpr137c, Gpr141, Gpr141b, Gpr142, Gpr146, Gpr153, Gpr156,
Gpr158, Gpr160, Gpr161, Gpr176, Gpr183, Gpr19, Gpr21, Gpr3, Gpr35, Gpr37, Gpr37l1, Gpr39, Gpr55, Gpr61, Gpr68, Gpr83, Gpr88, Gprasp1, Gprasp2, Gprasp3, Gps1, Gps2, Gpsm1, Gpsm2, Gpsm3,
Gpt2, Gpx1, Gpx3, Gpx4, Gpx8, Gramd1a, Gramd1b, Gramd2a, Gramd2b, Gramd4, Grb10, Grb14, Grb2, Grb7, Grcc10, Greb1l, Grep1, Grhl1, Grhl2, Grhl3, Gria2, Gria3, Gria4, Grid2ip, Grik2,
Grik4, Grin1, Grin2b, Grin2c, Grin2d, Grin3a, Grip1, Grk2, Grk4, Grk5, Grm1, Grm2, Grm3, Grm4, Grm5, Grm8, Grn, Grpel2, Grpr, Grsf1, Gsap, Gsdme, Gse1, Gsg1, Gsk3a,
Gsk3b, Gsn, Gspt1, Gss, Gstcd, Gstm1, Gstm2, Gstm3, Gstm4, Gstm6, Gstm7, Gsto1, Gsto2, Gstt2, Gstt3, Gstz1, Gtf2a1, Gtf2a1l, Gtf2a2, Gtf2b, Gtf2e1, Gtf2e2, Gtf2f1, Gtf2f2, Gtf2h1,
Gtf2h2, Gtf2h3, Gtf2h4, Gtf2h5, Gtf2i, Gtf2ird1, Gtf2ird2, Gtf3c2, Gtf3c3, Gtf3c4, Gtf3c6, Gtpbp10, Gtpbp2, Gtpbp4, Gtpbp6, Gtse1, Gtsf1, Gucd1, Gucy1a1, Guf1, Guk1, Gulp1, Gxylt1, Gyg1, Gypa,
Gys1, Gys2, Gzf1, H13, H1f10, H1f3, H1f4, H1f5, H1f9, H2-Aa, H2-Ab1, H2-DMb1, H2-DMb2, H2-M10.1, H2-M10.2, H2-M10.5, H2-M2, H2-T10, H2-T22, H2-T24, H2-T3, H2ac11, H2ac13, H2ac15, H2ac21,
H2ac22, H2ac23, H2ac4, H2ac6, H2ac7, H2ac8, H2az1, H2bc18, H2bc22, H2bc4, H3-3a, H3c1, H3c2, H4c1, H60b, H6pd, Habp4, Hacd2, Hacd3, Hacd4, Hace1, Hacl2, Hadha, Hagh, Haghl,
Hand2, Hap1, Hapln2, Harbi1, Hars1, Has1, Has3, Haspin, Hat1, Haus2, Haus3, Haus4, Haus5, Haus6, Haus7, Haus8, Havcr2, Hba-a1, Hba-x, Hbegf, Hbp1, Hbq1a, Hbq1b, Hbs1l, Hc,
Hcar1, Hccs, Hcfc1, Hcfc1r1, Hcfc2, Hcls1, Hcn1, Hcn3, Hcn4, Hcrtr1, Hcst, Hdac10, Hdac4, Hdac5, Hdac7, Hdac9, Hdc, Hddc2, Hddc3, Hdgf, Hdgfl1, Hdhd2, Hdhd3, Hdhd5, Hdlbp,
Heatr3, Heatr4, Heatr5a, Heatr5b, Heatr6, Hebp2, Hectd1, Hectd2, Hectd3, Hectd4, Hecw2, Heg1, Helb, Hells, Helq, Helz, Helz2, Hemgn, Hemk2, Henmt1, Hepacam2, Herc1, Herc2, Herc4, Herpud2,
Hes1, Hes2, Hes5, Hes6, Hesx1, Hexd, Hexim2, Hfm1, Hgfac, Hgsnat, Hhat, Hhex, Hhip, Hhla1, Hibadh, Hibch, Hic2, Hid1, Hif1a, Hif1an, Hif3a, Higd1a, Hikeshi, Hilpda, Hinfp,
Hint2, Hint3, Hip1, Hipk1, Hipk2, Hipk3, Hipk4, Hirip3, Hist1h2ap, Hivep3, Hjurp, Hk1, Hk2, Hkdc1, Hlcs, Hlf, Hltf, Hlx, Hmbox1, Hmbs, Hmces, Hmcn1, Hmg20a, Hmg20b, Hmga1,
Hmga2, Hmgb1, Hmgb2, Hmgb3, Hmgcl, Hmgcr, Hmgn2, Hmgn3, Hmgn5, Hmgxb4, Hmmr, Hmox1, Hmox2, Hmx2, Hnrnpa1, Hnrnpa3, Hnrnpab, Hnrnpc, Hnrnpdl, Hnrnpf, Hnrnph1, Hnrnph3, Hnrnpk, Hnrnpl, Hnrnpm,
Hnrnpr, Hnrnpu, Hnrnpul1, Hnrnpul2, Hoga1, Homer1, Homer3, Homez, Hook1, Hook2, Hook3, Hormad2, Hoxa4, Hoxa5, Hoxa7, Hoxa9, Hoxb5, Hoxc10, Hoxc13, Hoxc5, Hoxc8, Hoxc9, Hoxd10, Hp1bp3, Hpca,
Hpcal4, Hpd, Hpf1, Hpgds, Hpn, Hps1, Hps3, Hps4, Hps5, Hr, Hrob, Hs1bp3, Hs2st1, Hs3st1, Hs3st2, Hs3st4, Hs3st5, Hs6st1, Hs6st2, Hs6st3, Hsbp1, Hscb, Hsd11b1, Hsd17b10, Hsd17b11,
Hsd17b12, Hsd17b14, Hsd17b4, Hsd17b7, Hsd17b8, Hsd3b7, Hsdl2, Hsf3, Hsf5, Hsfy2, Hsh2d, Hsp90aa1, Hsp90ab1, Hsp90b1, Hspa12b, Hspa13, Hspa14, Hspa4, Hspa4l, Hspa8, Hspb6, Hspbap1, Hspbp1, Hspd1, Hspe1,
Hspg2, Hsph1, Htr1a, Htr2b, Htr4, Htr5a, Htr5b, Htr6, Htra1, Htra2, Htra4, Hus1, Huwe1, Hvcn1, Hyal3, Hyal5, Hycc1, Hycc2, Hykk, Hyou1, Hypk, I0C0044D17Rik, Iah1, Iars1, Iars2,
Ibtk, Ica1, Icam2, Ice2, Icmt, Id2, Id4, Idh1, Idh2, Idh3b, Idh3g, Idi1, Ido2, Idua, Ier2, Ier3, Ier3ip1, Ier5, Ier5l, Iffo1, Iffo2, Ifi203, Ifi204, Ifi207, Ifi209,
Ifi47, Ifih1, Ifit1, Ifit1bl1, Ifit2, Ifitm1, Ifitm2, Ifitm6, Ifitm7, Ifnar1, Ifnb1, Ifngr1, Ifngr2, Ifrd1, Ifrd2, Ift122, Ift140, Ift172, Ift20, Ift22, Ift25, Ift38, Ift46, Ift52, Ift56,
Ift57, Ift70b, Ift80, Ift81, Ift88, Iftap, Igdcc3, Igf1, Igf1r, Igf2bp2, Igf2r, Igfals, Igfbp2, Igfbp3, Igfbp4, Ighmbp2, Ighv1-11, Ighv1-13, Ighv1-15, Ighv1-16, Ighv1-52, Ighv1-53, Ighv1-55, Ighv1-64, Ighv1-67,
Ighv1-69, Ighv1-74, Ighv2-6, Ighv3-8, Ighv5-17, Ighv5-9, Ighv6-3, Ighv7-4, Ighv8-5, Igkj3, Igkj4, Igkj5, Igkv1-132, Igkv1-35, Igkv4-79, Igkv4-90, Igkv5-39, Igkv7-33, Igkv8-19, Iglon5, Igsf10, Igsf11, Igsf9, Igsf9b, Ihh,
Ik, Ikbip, Ikbkb, Ikbke, Ikbkg, Ikzf2, Ikzf3, Ikzf5, Il10rb, Il11ra1, Il12a, Il12b, Il12rb2, Il13, Il15, Il15ra, Il16, Il17c, Il18r1, Il18rap, Il1r2, Il1rapl1, Il1rapl2, Il1rl1, Il1rl2,
Il20, Il20ra, Il33, Il34, Il3ra, Il4, Il4i1, Il4ra, Il6, Il6ra, Il6st, Il7, Il9r, Ildr1, Ildr2, Ilk, Ilkap, Ilrun, Immp1l, Immp2l, Imp4, Impa2, Impg1, Inava, Ing1,
Ing2, Ing3, Ing4, Ing5, Inha, Inhbb, Inhbc, Inhbe, Inhca, Inka1, Inka2, Ino80, Ino80b, Ino80c, Ino80d, Ino80e, Inpp1, Inpp4b, Inpp5a, Inpp5b, Inpp5d, Inpp5e, Inpp5f, Inpp5k, Inppl1,
Insig2, Insm1, Insr, Insyn1, Insyn2a, Insyn2b, Ints1, Ints10, Ints11, Ints13, Ints14, Ints4, Ints5, Ints7, Ints8, Ints9, Invs, Ipcef1, Ipmk, Ipo13, Ipo7, Ipo8, Ipo9, Ipp, Ippk,
Iqank1, Iqcc, Iqcf4, Iqcg, Iqch, Iqck, Iqgap1, Iqgap2, Iqgap3, Iqsec1, Irag1, Irag2, Irak1, Irak2, Irak3, Irf1, Irf2, Irf2bp2, Irf2bpl, Irf3, Irf5, Irf7, Irf8, Irf9, Irgm1,
Irgq, Irs1, Irs2, Irx3, Irx6, Isca1, Isca2, Iscu, Isg20l2, Isl2, Islr, Islr2, Ism1, Isoc2a, Ist1, Isx, Isy1, Itch, Itfg1, Itga10, Itga4, Itga5, Itga6, Itga8, Itga9,
Itgal, Itgam, Itgav, Itgax, Itgb1, Itgb2l, Itgb3bp, Itgb4, Itgb5, Itgb6, Itgbl1, Itih1, Itm2a, Itm2c, Itpa, Itpk1, Itpka, Itpkb, Itpkc, Itpr1, Itpr2, Itpr3, Itprid2, Itprip, Itpripl1,
Itpripl2, Itsn1, Itsn2, Ivd, Ivns1abp, Iws1, Iyd, Izumo1, Izumo4, Jade1, Jade2, Jag1, Jag2, Jak1, Jak2, Jakmip1, Jam3, Jarid2, Jazf1, Jcad, Jdp2, Jkamp, Jmjd1c, Jmjd4, Jmjd6,
Jmjd8, Jmy, Josd1, Josd2, Jpt1, Jrk, Jrkl, Jtb, Junb, Kalrn, Kank2, Kansl1, Kansl1l, Kansl2, Kansl3, Kars1, Kat2b, Kat5, Kat6a, Kat6b, Kat7, Katna1, Katnal1, Katnb1, Katnbl1,
Katnip, Kazald1, Kazn, Kbtbd11, Kbtbd2, Kbtbd3, Kbtbd4, Kbtbd6, Kbtbd7, Kcmf1, Kcna3, Kcna6, Kcna7, Kcnab1, Kcnb1, Kcnc1, Kcng2, Kcnh1, Kcnh2, Kcnh4, Kcnh5, Kcnh6, Kcnh8, Kcnip1, Kcnip2,
Kcnip4, Kcnj11, Kcnj12, Kcnj14, Kcnj3, Kcnj6, Kcnk12, Kcnk13, Kcnk2, Kcnk6, Kcnma1, Kcnmb4, Kcnn2, Kcnq2, Kcns2, Kcnt2, Kcp, Kctd1, Kctd10, Kctd12, Kctd13, Kctd15, Kctd16, Kctd17, Kctd18,
Kctd19, Kctd3, Kctd4, Kctd5, Kctd6, Kctd7, Kctd8, Kctd9, Kdelr1, Kdm1a, Kdm1b, Kdm2b, Kdm3a, Kdm3b, Kdm4c, Kdm4d, Kdm5b, Kdm6a, Kdm7a, Kdm8, Kdsr, Keap1, Khdc4, Khdrbs2, Khk,
Kiaa0100, Kiaa0895, Kiaa1522, Kif11, Kif13a, Kif13b, Kif14, Kif17, Kif18a, Kif18b, Kif1a, Kif1b, Kif20b, Kif21b, Kif23, Kif26a, Kif2a, Kif2c, Kif3a, Kif5a, Kif5b, Kif5c, Kif9, Kifap3, Kifbp,
Kifc1, Kifc3, Kifc5b, Kin, Kir3dl2, Kirrel1, Kirrel2, Kirrel3, Kit, Kitl, Kiz, Klc2, Klc4, Klf10, Klf11, Klf13, Klf2, Klf3, Klf5, Klf7, Klf8, Klf9, Klhdc1, Klhdc10, Klhdc2,
Klhdc3, Klhdc4, Klhdc8b, Klhdc9, Klhl10, Klhl11, Klhl12, Klhl13, Klhl15, Klhl17, Klhl18, Klhl20, Klhl22, Klhl23, Klhl24, Klhl25, Klhl28, Klhl3, Klhl33, Klhl34, Klhl35, Klhl36, Klhl40, Klhl42, Klhl5,
Klhl6, Klk1, Klk4, Klk8, Klra17, Klra2, Klra5, Klrb1f, Klre1, Klri2, Kmo, Kmt2a, Kmt2b, Kmt2d, Kmt2e, Kmt5a, Kmt5b, Kmt5c, Kncn, Knl1, Knop1, Knstrn, Kpna2, Kpna3, Kpna7,
Kpnb1, Kptn, Krabd3, Kras, Krcc1, Kremen2, Krit1, Krr1, Krt14, Krt18, Krt33a, Krt73, Krt8, Krt81, Krt87, Krt9, Krtap1-5, Krtap11-1, Krtap12-20, Krtap13, Krtap13-22, Krtap19-1, Krtap19-2, Krtap19-3, Krtap20-24,
Krtap22-2, Krtap4-7, Krtap6-3, Krtap6-6, Krtap7-1, Krtcap2, Ksr1, Kti12, Kxd1, Kyat1, Kyat3, Kynu, L1cam, L1td1, L2hgdh, L3mbtl4, Lacc1, Lactb2, Lad1, Lama1, Lama4, Lamb1, Lamb2, Lamb3, Lamc1,
Lamc2, Lamc3, Lamp2, Lamtor1, Lamtor2, Lamtor3, Lamtor4, Lamtor5, Lancl1, Lancl2, Laptm4a, Laptm4b, Laptm5, Large1, Large2, Larp4, Larp4b, Larp7, Lars1, Lars2, Las1l, Lasp1, Lat, Lat2, Lats1,
Lats2, Lax1, Layn, Lbh, Lbr, Lbx1, Lca5l, Lce1h, Lclat1, Lcmt1, Lcmt2, Lcn2, Lcn3, Lcorl, Lcp1, Lcp2, Lctl, Ldah, Ldb1, Ldha, Ldlrad4, Lef1, Leg1, Lemd1, Lemd2,
Leng8, Lep, Leprotl1, Letm1, Letm2, Letmd1, Lgals1, Lgals8, Lgals9, Lgi1, Lgi4, Lgmn, Lgr5, Lgr6, Lgsn, Lhfpl5, Lhfpl7, Lhpp, Lhx1, Lhx6, Lhx8, Lhx9, Lias, Liat1, Lif,
Lig1, Lig3, Lig4, Lilrb4a, Lilrb4b, Lima1, Limch1, Limk1, Limk2, Lims1, Lims2, Lin28a, Lin52, Lin54, Lin7b, Lin7c, Lin9, Lingo1, Lingo2, Lingo3, Lins1, Lipc, Lipf, Liph, Lipo2,
Lipt1, Lipt2, Litafd, Lix1, Lix1l, Llgl1, Llgl2, Lman1, Lman2, Lman2l, Lmbr1l, Lmbrd1, Lmbrd2, Lmf1, Lmf2, Lmln, Lmna, Lmnb1, Lmnb2, Lmo1, Lmo2, Lmo3, Lmo4, Lmo7, Lmod1,
Lmod2, Lmtk2, Lmtk3, Lnpep, Lnpk, Lnx1, Lnx2, Lonp1, Lonp2, Lonrf2, Loxhd1, Loxl3, Lpar3, Lpar5, Lpar6, Lpcat1, Lpcat3, Lpcat4, Lpgat1, Lpin2, Lpin3, Lpo, Lpp, Lrat, Lratd2,
Lrba, Lrch1, Lrch2, Lrch4, Lrfn2, Lrg1, Lrguk, Lrif1, Lrig2, Lrit1, Lrmda, Lrp1, Lrp10, Lrp11, Lrp12, Lrp2bp, Lrp3, Lrp4, Lrp5, Lrp6, Lrp8, Lrpap1, Lrpprc, Lrrc1, Lrrc10b,
Lrrc14, Lrrc15, Lrrc2, Lrrc20, Lrrc23, Lrrc24, Lrrc25, Lrrc27, Lrrc28, Lrrc31, Lrrc32, Lrrc36, Lrrc3b, Lrrc3c, Lrrc4, Lrrc41, Lrrc42, Lrrc45, Lrrc47, Lrrc49, Lrrc51, Lrrc57, Lrrc58, Lrrc59, Lrrc61,
Lrrc66, Lrrc69, Lrrc7, Lrrc71, Lrrc73, Lrrc75a, Lrrc78, Lrrc8a, Lrrc8c, Lrrc8d, Lrrc8e, Lrrc9, Lrrcc1, Lrrd1, Lrrfip1, Lrrfip2, Lrriq1, Lrriq3, Lrriq4, Lrrk1, Lrrk2, Lrrn4cl, Lrrtm1, Lrrtm3, Lrrtm4,
Lrsam1, Lrtm3, Lrwd1, Lsamp, Lsg1, Lsm10, Lsm11, Lsm14a, Lsm14b, Lsm2, Lsm4, Lsm5, Lsm6, Lsm7, Lsm8, Lsmem1, Lsp1, Lsr, Lss, Lst1, Lta, Lta4h, Ltb4r2, Ltbp1, Ltbp2,
Ltbp4, Ltbr, Ltf, Ltn1, LTO1, Luc7l, Luc7l2, Luc7l3, Luzp1, Lxn, Ly6e, Ly6g5b, Ly6g6c, Ly6g6d, Ly6k, Ly75, Ly9, Ly96, Lyar, Lyn, Lynx1, Lypla2, Lyplal1, Lyrm1, Lyrm7,
Lyrm9, Lyset, Lysmd1, Lysmd3, Lysmd4, Lyst, Lyzl4, Lyzl6, Lzic, Lztfl1, Lztr1, Lzts1, Lzts2, Lzts3, M1ap, M6pr, Macf1, Macrod2, Macroh2a1, Macroh2a2, Mad1l1, Mad2l1, Mad2l1bp, Mad2l2, Madcam1,
Maea, Maf, Maf1, Mafa, Mafb, Maff, Mafk, Mageb16, Mageb18, Maged2, Magel2, Magi1, Magi2, Magi3, Magoh, Magohb, Mak, Mal2, Malsu1, Malt1, Mamdc4, Maml1, Maml3, Mamstr, Man1a2,
Man1b1, Man1c1, Man2a1, Man2a2, Man2b2, Man2c1, Manba, Manbal, Manea, Map1lc3b, Map1s, Map2, Map2k1, Map2k2, Map2k3, Map2k4, Map2k5, Map2k6, Map2k7, Map3k1, Map3k10, Map3k12, Map3k14, Map3k15, Map3k20,
Map3k3, Map3k4, Map3k5, Map3k6, Map3k7, Map3k8, Map3k9, Map4, Map4k2, Map4k3, Map4k4, Map4k5, Map7, Map7d1, Map9, Mapda, Mapk1, Mapk10, Mapk11, Mapk14, Mapk15, Mapk1ip1l, Mapk3, Mapk4, Mapk6,
Mapk8, Mapk8ip2, Mapk8ip3, Mapk9, Mapkap1, Mapkapk2, Mapkapk3, Mapkapk5, Mapkbp1, Mapre2, Mapre3, Mapt, Marchf1, Marchf10, Marchf11, Marchf2, Marchf3, Marchf4, Marchf7, Marchf8, Marf1, Mark2, Mars1, Mars2, Marveld3,
Mas1, Maskbp3, Masp2, Mast1, Mast2, Mast3, Mast4, Mastl, Mat2a, Mat2b, Matcap1, Matk, Matn2, Matn3, Matr3, Mau2, Mavs, Max, Mbd2, Mbd3, Mbd3l2, Mbd4, Mbd5, Mbd6, Mbip,
Mblac1, Mblac2, Mbnl1, Mbnl2, Mbnl3, Mboat2, Mboat7, Mbtd1, Mbtps2, Mc1r, Mc3r, Mc5r, Mcam, Mcc, Mccc2, Mcee, Mcf2, Mcf2l, Mcfd2, Mcl1, Mcm3, Mcm3ap, Mcm4, Mcm7, Mcm8,
Mcmbp, Mcoln1, Mcoln2, Mcph1, Mcrip2, Mcrs1, Mctp1, Mcu, Mcub, Mcur1, Mdc1, Mdfi, Mdga1, Mdga2, Mdh1, Mdh1b, Mdm2, Mdm4, Mdn1, Mdp1, Me2, Me3, Mea1, Meaf6, Mecom,
Mecp2, Mecr, Med1, Med11, Med12, Med12l, Med13, Med13l, Med14, Med15, Med16, Med17, Med18, Med20, Med21, Med24, Med26, Med27, Med4, Med6, Med7, Med9, Medag, Mef2a, Mef2c,
Mef2d, Megf10, Megf11, Megf8, Megf9, Mei4, Meig1, Meiob, Meiosin, Meis1, Meis2, Meis3, Meltf, Men1, Mep1b, Mepce, Mertk, Mesd, Mest, Met, Metap1, Metap1d, Metap2, Metrnl, Mettl13,
Mettl15, Mettl16, Mettl17, Mettl18, Mettl2, Mettl21a, Mettl22, Mettl23, Mettl25, Mettl25b, Mettl26, Mettl3, Mettl4, Mettl5, Mettl6, Mettl8, Mettl9, Mex3b, Mex3c, Mfap1a, Mfap1b, Mfap2, Mfap3l, Mff, Mfge8,
Mfhas1, Mfn1, Mfng, Mfsd1, Mfsd11, Mfsd12, Mfsd2a, Mfsd2b, Mfsd6, Mfsd6l, Mfsd8, Mga, Mgam, Mgarp, Mgat1, Mgat4a, Mgat4b, Mgat5, Mgat5b, Mgl2, Mgme1, Mgst1, Mgst2, Mgst3, Mia2,
Mib1, Mib2, Mical1, Mical3, Micall2, Micos10, Micos13, Micu1, Micu2, Mid1, Mid1ip1, Mideas, Midn, Mief1, Mien1, Mier1, Mif, Mif4gd, Miga2, Milr1, Mims1, Mims2, Minar1, Mindy1, Mindy2,
Mindy3, Mink1, Minpp1, Mios, Mipep, Mipol1, Mis18a, Mis18bp1, Misp, Misp3, Mitd1, Mitf, Mix23, Mkks, Mkln1, Mknk1, Mknk2, Mkrn1, Mkrn2, Mkrn2os, Mkrn3, Mks1, Mlf2, Mlh1, Mlh3,
Mlip, Mlkl, Mllt1, Mllt11, Mllt3, Mllt6, Mlph, Mlx, Mlxip, Mlxipl, Mmaa, Mmachc, Mmadhc, Mmd, Mmgt1, Mmgt2, Mmp11, Mmp14, Mmp15, Mmp16, Mmp17, Mmp21, Mmp23, Mmp27, Mmp9,
Mms19, Mms22l, Mn1, Mnat1, Mnd1, Mndal, Mnt, Mnx1, Moap1, Mob1a, Mob1b, Mob3a, Mob3b, Mob3c, Mob4, Mocs1, Mocs2, Mocs3, Mogat1, Mogs, Mon1a, Mon2, Morc1, Morc3, Morf4l1,
Morf4l2, Morn1, Morn2, Morn4, Morn5, Mospd2, Mospd3, Mov10, Mpc1, Mpc2, Mpdu1, Mpdz, Mphosph10, Mphosph6, Mphosph8, Mphosph9, Mpi, Mpl, Mplkip, Mpnd, Mpo, Mpp2, Mpp3, Mpp4, Mpp7,
Mprip, Mpv17, Mpv17l, Mpz, Mrap, Mrap2, Mras, Mrc2, Mre11a, Mreg, Mrfap1, Mrgbp, Mrgpra9, Mrgprb4, Mrgpre, Mrgprf, Mri1, Mrm1, Mrm2, Mrm3, Mrnip, Mro, Mroh1, Mroh3, Mroh5,
Mroh7, Mroh8, Mrpl1, Mrpl10, Mrpl11, Mrpl12, Mrpl13, Mrpl15, Mrpl17, Mrpl18, Mrpl19, Mrpl2, Mrpl21, Mrpl22, Mrpl23, Mrpl24, Mrpl27, Mrpl28, Mrpl3, Mrpl30, Mrpl32, Mrpl33, Mrpl34, Mrpl35, Mrpl36,
Mrpl37, Mrpl38, Mrpl39, Mrpl4, Mrpl42, Mrpl44, Mrpl45, Mrpl46, Mrpl48, Mrpl49, Mrpl50, Mrpl51, Mrpl52, Mrpl57, Mrpl9, Mrps10, Mrps11, Mrps12, Mrps14, Mrps16, Mrps17, Mrps18a, Mrps18b, Mrps18c, Mrps2,
Mrps21, Mrps22, Mrps23, Mrps24, Mrps25, Mrps26, Mrps27, Mrps28, Mrps30, Mrps31, Mrps33, Mrps34, Mrps35, Mrps7, Mrps9, Mrrf, Mrs2, Mrtfa, Mrtfb, Ms4a12, Ms4a13, Ms4a19, Ms4a6b, Ms4a7, Msantd1,
Msc, Msh2, Msh3, Msh4, Msh5, Msh6, Msi2, Msl2, Msl3, Msl3l2, Msmb, Msmo1, Msrb2, Mst1r, Msto1, Mt-Cyb, Mt1, Mt3, Mta2, Mta3, Mtarc2, Mtbp, Mtch1, Mtcl1, Mtcl2,
Mtco2, Mtdh, Mterf1a, Mterf1b, Mterf2, Mterf3, Mterf4, Mtf1, Mtf2, Mtfr1l, Mtg1, Mtg2, Mthfd1l, Mthfd2, Mthfd2l, Mthfr, Mthfsl, Mtif2, Mtif3, Mtln, Mtmr10, Mtmr11, Mtmr12, Mtmr2, Mtmr4,
Mtmr6, Mtmr7, Mtnd1, Mtnd2, Mtnd3, Mtnd4, Mtnd4l, Mtnd5, Mtnd6, Mtnr1a, Mtor, Mtpap, Mtr, Mtres1, Mtrf1, Mtrf1l, Mtss1, Mtss2, Mttp, Mtus1, Mtus2, Mtx1, Muc1, Muc2, Muc6,
Mucl2, Mup3, Mus81, Mutyh, Mvb12a, Mvb12b, Mvd, Mvp, Mxd3, Mxi1, Mxra7, Myadml2, Myb, Mybbp1a, Mybl2, Mybpc1, Mybph, Myc, Mycbp, Mycbp2, Mycl, Mycn, Myd88, Mydgf, Myf5,
Myg1, Myh10, Myh11, Myh14, Myl1, Myl12a, Myl2, Myl3, Myl4, Myl6, Myl6b, Mylip, Mylk, Mylk3, Mylk4, Mylpf, Mymx, Mynn, Myo10, Myo15b, Myo18a, Myo18b, Myo19, Myo1a, Myo1b,
Myo1c, Myo1d, Myo1f, Myo1g, Myo1h, Myo3a, Myo5a, Myo5b, Myo5c, Myo6, Myo7a, Myo9b, Myocd, Myof, Myoz3, Myrf, Myrip, Myt1, Myt1l, Myzap, Mzt2, N4bp1, N4bp2, N4bp2l1, N4bp2l2,
Naa11, Naa12, Naa15, Naa16, Naa20, Naa25, Naa30, Naa35, Naa38, Naa60, Naaa, Nab1, Nab2, Nabp1, Nabp2, Naca, Nacad, Nacc1, Nadk, Nae1, Naf1, Nagk, Naip2, Naip6, Nampt,
Nanp, Nap1l1, Napa, Napb, Napepld, Napg, Naprt, Napsa, Narf, Nars1, Nars2, Nasp, Nat1, Nat10, Nat8f4, Nat8f7, Nat9, Natd1, Nav1, Nav2, Nav3, Naxe, Nbea, Nbeal1, Nbeal2,
Nbl1, Nbn, Nbr1, Ncam1, Ncapd2, Ncapg2, Ncaph, Ncbp2, Ncbp2as2, Ncbp3, Ncdn, Nceh1, Ncf1, Ncf2, Ncf4, Nck1, Nck2, Nckap1, Nckap5, Nckipsd, Ncln, Ncmap, Ncoa1, Ncoa2, Ncoa4,
Ncoa5, Ncoa6, Ncoa7, Ncor2, Ncstn, Ndc1, Ndc80, Nde1, Ndel1, Ndfip1, Ndfip2, Ndor1, Ndrg1, Ndrg2, Ndrg3, Ndrg4, Ndst1, Ndst3, Ndst4, Ndufa10, Ndufa11, Ndufa12, Ndufa13, Ndufa3, Ndufa5,
Ndufa6, Ndufa7, Ndufa8, Ndufa9, Ndufab1, Ndufaf1, Ndufaf2, Ndufaf3, Ndufaf4, Ndufaf5, Ndufaf6, Ndufaf7, Ndufb10, Ndufb11b, Ndufb2, Ndufb3, Ndufb5, Ndufb6, Ndufb7, Ndufb8, Ndufc1, Ndufc2, Ndufs1, Ndufs2, Ndufs3,
Ndufs4, Ndufs5, Ndufs6, Ndufs7, Ndufs8, Ndufv1, Ndufv2, Ndufv3, Nebl, Necab1, Necab2, Necap1, Necap2, Nectin1, Nectin2, Nedd1, Nedd4, Nedd4l, Nedd8, Nedd9, Nefh, Nefm, Neil1, Nek1, Nek11,
Nek2, Nek3, Nek4, Nek7, Nek9, Nelfa, Nelfb, Nelfcd, Nelfe, Nell1, Nell2, Nemf, Nemp1, Nemp2, Nepn, Nes, Net1, Neu1, Neu3, Neurl1a, Neurl2, Neurl3, Neurod4, Neurog3, Nexn,
Nf1, Nf2, Nfam1, Nfasc, Nfat5, Nfatc2, Nfe2l1, Nfe2l2, Nfia, Nfic, Nfix, Nfkb1, Nfkb2, Nfkbia, Nfkbib, Nfkbid, Nfkbie, Nfkbil1, Nfkbiz, Nfrkb, Nfs1, Nfx1, Nfxl1, Nfya, Nfyb,
Nfyc, Ngdn, Ngf, Nherf2, Nhlrc1, Nhlrc2, Nhlrc3, Nhlrc4, Nhp2, Nhs, Nhsl1, Nhsl2, Niban1, Niban2, Niban3, Nicn1, Nid2, Nif3l1, Nifk, Nim1k, Nin, Ninj2, Ninl, Nip7, Nipa2,
Nipal3, Nipsnap1, Nipsnap2, Nipsnap3a, Nisch, Nit1, Nkain1, Nkain2, Nkain4, Nkapl, Nkd1, Nkd2, Nkg7, Nkiras1, Nkiras2, Nkpd1, Nkrf, Nktr, Nle1, Nlgn1, Nlgn2, Nlk, Nlrc3, Nlrc4, Nlrc5,
Nlrp12, Nlrp3, Nlrp4b, Nlrp9b, Nlrp9c, Nlrx1, Nmbr, Nmd3, Nme1, Nme2, Nme3, Nme4, Nme6, Nme7, Nme9, Nmnat1, Nmnat2, Nmnat3, Nmrk1, Nmt1, Nnat, Nnmt, Nob1, Nobox, Noc2l,
Noc3l, Noc4l, Nod1, Nod2, Nol10, Nol11, Nol4, Nol4l, Nol6, Nol7, Nol9, Nolc1, Nom1, Nomo1, Nop10, Nop14, Nop2, Nop56, Nop58, Nopchap1, Nos1ap, Nosip, Notch1, Notch4, Notum,
Nova2, Nox3, Nox4, Noxa1, Noxo1, Npas2, Npat, Npbwr1, Npc1, Npcd, Npdc1, Npepl1, Npepps, Npff, Npffr2, Nphp3, Nphs2, Npl, Npm1, Npnt, Nppc, Npr1, Npr2, Nprl2, Nprl3,
Nptx2, Nptxr, Npy1r, Npy2r, Nqo2, Nr1d1, Nr1h3, Nr1i2, Nr1i3, Nr2c1, Nr2c2, Nr2c2ap, Nr4a1, Nr4a2, Nr4a3, Nr5a2, Nrap, Nrarp, Nras, Nrbp1, Nrdc, Nrde2, Nrf1, Nrg2, Nrg3,
Nrg4, Nrgn, Nrip1, Nrl, Nrn1l, Nrp1, Nrros, Nrtn, Nrxn1, Nrxn2, Nrxn3, Nsa2, Nsd1, Nsdhl, Nsf, Nsfl1c, Nsg2, Nsl1, Nsmaf, Nsmce1, Nsmce3, Nsmce4a, Nsmf, Nsrp1, Nsun2,
Nsun3, Nsun4, Nsun5, Nsun6, Nt5c, Nt5c1a, Nt5c2, Nt5c3, Nt5c3b, Nt5dc3, Nt5m, Ntan1, Ntf5, Nthl1, Ntm, Ntmt1, Ntn3, Ntn5, Ntng2, Ntpcr, Ntrk1, Ntrk2, Nub1, Nubpl, Nucb1,
Nucb2, Nudcd2, Nudcd3, Nudt1, Nudt12, Nudt13, Nudt16, Nudt17, Nudt19, Nudt3, Nudt5, Nudt6, Nudt7, Nudt8, Nuf2, Nufip1, Nufip2, Nuggc, Numa1, Numb, Nup107, Nup153, Nup155, Nup188, Nup205,
Nup210, Nup214, Nup35, Nup37, Nup42, Nup50, Nup54, Nup58, Nup85, Nup88, Nup93, Nupr1, Nupr2, Nus1, Nutf2, Nutm1, Nvl, Nwd1, Nwd2, Nxf1, Nxn, Nxpe3, Nxph1, Nxph2, Nxt1,
Nyap1, Nynrin, Oacyl, Oaf, Oard1, Oas1d, Oasl1, Oaz1, Oaz2, Obox7, Obox8, Obsl1, Oca2, Ocel1, Ociad1, Ociad2, Ocln, Ocrl, Odad3, Odad4, Odaph, Odc1, Odf1, Odf2l, Odf4,
Odr4, Ofd1, Ogdh, Ogfod2, Ogfr, Ogfrl1, Ogg1, Ogt, Oit3, Ola1, Olfm1, Olfm3, Olfml2b, Olfml3, Olig2, Oma1, Oog3, Oosp1, Opa1, Opa3, Opcml, Oplah, Opn1sw, Opn3, Oprk1,
Oprl1, Oprm1, Optc, Optn, Or10aa1, Or10ag58, Or10ag60, Or10ah1-ps1, Or10ak9, Or10al4, Or10al7, Or10j2, Or10k2, Or10q1b, Or10x1, Or11g24, Or12d17, Or12e10, Or12j2, Or13c7c, Or13c9, Or13l2, Or14c41, Or14j3, Or14j9,
Or1ad6, Or1e22, Or1e31, Or1j10, Or1j11, Or1l4, Or1o11, Or1p1c, Or1q1, Or2a20, Or2ag1b, Or2aj5, Or2b4, Or2f2, Or2h2, Or2i1, Or2l5, Or2n1, Or2n1b, Or2n1c, Or2n1d, Or2n1e, Or2r3, Or2t47, Or2y1e,
Or2y3, Or4a15, Or4a66, Or4a74, Or4a77, Or4a81, Or4b1d, Or4c10b, Or4c110, Or4c111, Or4c115, Or4c12, Or4c122, Or4c29, Or4c3d, Or4e1, Or4e5, Or4f59, Or4k37, Or4k41, Or4k6, Or4p7, Or4x6, Or4z4, Or51a24,
Or51a42, Or51a6, Or51ac3, Or51i1, Or51p1, Or52a24, Or52a33, Or52ab7, Or52b2, Or52d1, Or52d3, Or52n2b, Or52n4, Or52r1b, Or52r1c, Or52s19, Or52z12, Or52z13, Or55b3, Or5a3, Or5ac19, Or5ak4, Or5an9, Or5aq7, Or5b101,
Or5d46, Or5h26, Or5j3, Or5k16, Or5k17, Or5m11, Or5m3b, Or5p56, Or5p57, Or5v1b, Or6c1, Or6c202, Or6c206, Or6c219, Or6c3b, Or6c74, Or6c76b, Or6k14, Or6n1, Or6y1, Or7c70, Or7d11, Or7e166, Or7e173, Or7e175,
Or7e177, Or7g26, Or7g34, Or7g35, Or7h8, Or8b37, Or8b38, Or8b4, Or8b41, Or8d2b, Or8d6, Or8g22, Or8g32, Or8g36, Or8g51, Or8g55, Or8h8, Or8h9, Or8k3, Or8u3, Or9g8, Or9s13, Or9s15, Orai1, Orai2,
Orc1, Orc3, Orc4, Orc5, Orc6, Ormdl1, Ormdl2, Ormdl3, Osbp2, Osbpl10, Osbpl11, Osbpl1a, Osbpl3, Osbpl5, Osbpl6, Osbpl7, Osbpl8, Osbpl9, Oscar, Oser1, Osgep, Osgepl1, Osgin1, Osgin2, Osmr,
Ost4, Ostc, Ostf1, Otoa, Otop1, Otop2, Otos, Otp, Otub1, Otud1, Otud3, Otud4, Otud5, Otud7b, Otulin, Otulinl, Ovca2, Ovch2, Oxa1l, Oxct1, Oxnad1, Oxr1, Oxsm, Oxsr1, P2rx1,
P2rx2, P2rx4, P2rx7, P2ry10, P2ry14, P2ry6, P3h1, P3h2, P3h3, P4ha1, P4ha2, P4htm, Pabir1, Pabpc1, Pabpc1l, Pabpc4, Pabpc6, Pabpn1, Pacc1, Pacrg, Pacs1, Pacsin1, Pacsin2, Pacsin3, Padi2,
Paf1, Pafah1b1, Pafah1b3, Pafah2, Pag1, Pagr1b, Paics, Paip2, Paip2b, Pak1, Pak1ip1, Pak2, Pak4, Pakap, Palb2, Pald1, Palld, Palm, Palmd, Pals2, Pam, Pan3, Pank1, Pank2, Pank3,
Pank4, Papola, Papolg, Pappa2, Papss1, Paqr4, Paqr5, Paqr7, Paqr8, Pard3, Pard6a, Park7, Parl, Parm1, Parp11, Parp12, Parp16, Parp2, Parp3, Parp4, Parp9, Parpbp, Parva, Parvg, Pask,
Pate2, Patj, Patl2, Patz1, Pawr, Pax2, Paxbp1, Paxip1, Paxx, Pbk, Pbld1, Pbld2, Pbx1, Pbx2, Pbx3, Pbx4, Pcbp1, Pcbp2, Pcbp3, Pcca, Pccb, Pcdh1, Pcdh15, Pcdh19, Pcdh7,
Pcdh9, Pcdha1, Pcdha10, Pcdha11, Pcdha12, Pcdha2, Pcdha3, Pcdha4, Pcdha5, Pcdha6, Pcdha7, Pcdha9, Pcdhac1, Pcdhb10, Pcdhb11, Pcdhb12, Pcdhb13, Pcdhb14, Pcdhb15, Pcdhb16, Pcdhb17, Pcdhb18, Pcdhb19, Pcdhb2, Pcdhb20,
Pcdhb21, Pcdhb22, Pcdhb3, Pcdhb4, Pcdhb5, Pcdhb6, Pcdhb7, Pcdhb8, Pcdhb9, Pcdhga1, Pcdhga10, Pcdhga11, Pcdhga2, Pcdhga3, Pcdhga4, Pcdhga5, Pcdhga6, Pcdhga7, Pcdhga8, Pcdhga9, Pcdhgb1, Pcdhgb2, Pcdhgb4, Pcdhgb5, Pcdhgb6,
Pcdhgb7, Pcdhgc3, Pced1a, Pcf11, Pcgf1, Pcgf2, Pcgf3, Pcgf5, Pcgf6, Pcid2, Pcif1, Pck2, Pclo, Pcm1, Pcmt1, Pcmtd1, Pcmtd2, Pcna, Pcnp, Pcnt, Pcnx1, Pcnx2, Pcnx3, Pcnx4, Pcolce,
Pcp4, Pcp4l1, Pcsk2, Pcsk6, Pcsk7, Pctp, Pcx, Pcyt1a, Pcyt2, Pdcd1, Pdcd10, Pdcd11, Pdcd2, Pdcd2l, Pdcd4, Pdcd5, Pdcd6, Pdcl3, Pde10a, Pde11a, Pde1c, Pde3b, Pde4a, Pde4b, Pde4d,
Pde4dip, Pde5a, Pde6d, Pde6h, Pde7a, Pde7b, Pde8a, Pde8b, Pde9a, Pdf, Pdgfa, Pdgfb, Pdgfc, Pdgfd, Pdgfra, Pdgfrb, Pdgfrl, Pdha1, Pdhb, Pdhx, Pdia3, Pdia5, Pdk1, Pdk3, Pdk4,
Pdlim2, Pdlim3, Pdlim5, Pdlim7, Pdp1, Pdpk1, Pdrg1, Pds5a, Pds5b, Pdss1, Pdss2, Pdx1, Pdxdc1, Pdxk, Pdxp, Pdyn, Pdzd2, Pdzd7, Pdzd9, Pdzph1, Pdzrn3, Pea15a, Peak1, Pear1, Pecam1,
Pecr, Peds1, Pef1, Peg10, Peg12, Peg3, Peli1, Peli3, Pemt, Pepd, Pepf, Per1, Per2, Pes1, Pet100, Pex1, Pex10, Pex11a, Pex11b, Pex11g, Pex12, Pex13, Pex14, Pex16, Pex19,
Pex3, Pex5, Pex5l, Pex6, Pex7, Pf4, Pfas, Pfdn2, Pfdn4, Pfdn5, Pfdn6, Pfkfb2, Pfkfb3, Pfkfb4, Pfkp, Pfn4, Pgam1, Pgam5, Pgap1, Pgap2, Pgap4, Pgbd1, Pgghg, Pggt1b, Pgk1,
Pgls, Pglyrp1, Pglyrp2, Pgm2, Pgm5, Pgp, Pgpep1, Pgrmc2, Pgs1, Phactr1, Phactr2, Phactr3, Phactr4, Phb1, Phb2, Phc2, Pheta1, Pheta2, Phf10, Phf11, Phf12, Phf13, Phf14, Phf19, Phf20,
Phf20l1, Phf21a, Phf21b, Phf23, Phf24, Phf3, Phf7, Phf8, Phgdh, Phip, Phka2, Phkg1, Phlda1, Phldb1, Phldb2, Phldb3, Phlpp1, Phlpp2, Phospho1, Phospho2, Phpt1, Phrf1, Phtf1, Phyh, Phyhip,
Phyhipl, Phykpl, Pi4ka, Pi4kb, Pias1, Pias3, Picalm, Pidd1, Piezo1, Piezo2, Pif1, Piga, Pigb, Pigc, Pigf, Pigg, Pigh, Pigk, Pigl, Pigm, Pign, Pigo, Pigp, Pigq, Pigs,
Pigt, Pigu, Pigw, Pigz, Pih1d1, Pih1d2, Pik3ap1, Pik3c2b, Pik3c3, Pik3ca, Pik3cb, Pik3cd, Pik3cg, Pik3ip1, Pik3r1, Pik3r2, Pik3r5, Pikfyve, Pilrb1, Pink1, Pinx1, Pip4k2a, Pip4k2b, Pip4p1, Pip5k1a,
Pip5k1b, Pip5k1c, Pip5kl1, Pipox, Pir, Pisd, Pitpna, Pitpnm1, Pitpnm2, Pitpnm3, Pitx3, Piwil2, Piwil4, Pja2, Pkd1, Pkd1l2, Pkdcc, Pkdrej, Pkia, Pkib, Pkig, Pklr, Pkm, Pkn1, Pkn2,
Pkn3, Pknox1, Pknox2, Pkp2, Pkp3, Pkp4, Pla2g15, Pla2g1b, Pla2g2c, Pla2g3, Pla2g4a, Pla2g4e, Pla2g6, Pla2r1, Plaat5, Plac1, Plac8, Plag1, Plagl2, Plaur, Plbd1, Plcb1, Plcb2, Plcb3, Plcb4,
Plcd4, Plce1, Plcg2, Plch1, Plch2, Plcl1, Plcl2, Plcxd1, Pld2, Pld3, Pld4, Plec, Plek, Plek2, Plekha1, Plekha2, Plekha3, Plekha6, Plekha7, Plekha8, Plekhd1, Plekhf2, Plekhg1, Plekhg2, Plekhg3,
Plekhg4, Plekhg5, Plekhg6, Plekhh3, Plekhm2, Plekhm3, Plekho1, Plekhs1, Plgrkt, Plin2, Plin3, Plk2, Plk3, Plk4, Pllp, Plod1, Plod2, Plod3, Plp2, Plpbp, Plpp3, Plpp5, Plpp6, Plppr2, Plppr5,
Pls1, Plscr1, Plscr1l1, Plscr2, Plscr3, Plscr4, Plscr5, Pltp, Plxna1, Plxna2, Plxna4, Plxnb2, Plxnc1, Plxnd1, Pm20d2, Pmaip1, Pml, Pmp22, Pmpca, Pmpcb, Pms1, Pmvk, Pnisr, Pnkd, Pnkp,
Pnma5, Pnn, Pno1, Pnp, Pnpla1, Pnpla2, Pnpla3, Pnpla6, Pnpla7, Pnpla8, Pnpt1, Pnrc1, Poc1a, Poc5, Podn, Podnl1, Podxl2, Pofut1, Pofut2, Poglut1, Poglut2, Poglut3, Pogz, Pola1, Pola2,
Polb, Pold1, Pold3, Pold4, Poldip2, Poldip3, Pole3, Pole4, Polg, Polg2, Poli, Polk, Polm, Poln, Polq, Polr1a, Polr1b, Polr1c, Polr1d, Polr1e, Polr1f, Polr1h, Polr1has, Polr2a, Polr2c,
Polr2d, Polr2f, Polr2g, Polr2h, Polr2i, Polr2j, Polr3a, Polr3b, Polr3c, Polr3d, Polr3e, Polr3f, Polr3g, Polr3gl, Polr3k, Pomgnt1, Pomgnt2, Pomk, Pomp, Pomt1, Pomt2, Pon2, Pon3, Pop1, Pop7,
Popdc1, Popdc2, Por, Postn, Pot1a, Pot1b, Potefam1, Pou2af3, Pou2f1, Pou2f2, Pou5f1, Pou6f1, Ppa1, Ppa2, Ppan, Ppard, Ppargc1b, Ppat, Ppcdc, Ppdpf, Ppef2, Ppfia3, Ppfibp1, Ppfibp2, Ppib,
Ppic, Ppid, Ppie, Ppif, Ppig, Ppih, Ppil2, Ppil3, Ppil4, Ppil6, Ppip5k1, Ppip5k2, Ppl, Ppm1a, Ppm1b, Ppm1d, Ppm1f, Ppm1g, Ppm1h, Ppm1j, Ppm1m, Ppm1n, Ppme1, Ppox, Ppp1ca,
Ppp1cb, Ppp1cc, Ppp1r10, Ppp1r11, Ppp1r12a, Ppp1r12b, Ppp1r13b, Ppp1r14a, Ppp1r14b, Ppp1r15a, Ppp1r15b, Ppp1r16a, Ppp1r16b, Ppp1r18, Ppp1r2, Ppp1r35, Ppp1r36dn, Ppp1r3c, Ppp1r3e, Ppp1r42, Ppp1r7, Ppp1r8, Ppp1r9a, Ppp1r9b, Ppp2ca,
Ppp2cb, Ppp2r1a, Ppp2r1b, Ppp2r2a, Ppp2r2b, Ppp2r2d, Ppp2r3a, Ppp2r3c, Ppp2r3d, Ppp2r5a, Ppp2r5b, Ppp2r5c, Ppp2r5d, Ppp3ca, Ppp3cb, Ppp3r1, Ppp4c, Ppp4r1, Ppp4r3b, Ppp4r4, Ppp5c, Ppp6c, Ppp6r1, Pprc1, Ppt1,
Ppt2, Pptc7, Ppwd1, Pradc1, Praf2, Prag1, Prcc, Prcd, Prcp, Prdm1, Prdm10, Prdm15, Prdm6, Prdx1, Prdx3, Prdx5, Prdx6, Preb, Prelid1, Prelid3b, Prelp, Prep, Prepl, Prex1, Prex2,
Prg4, Prickle1, Prickle2, Prickle3, Prickle4, Prim1, Prim2, Prima1, Primpol, Prkaa1, Prkaa2, Prkab1, Prkacb, Prkag1, Prkag2, Prkag3, Prkar1a, Prkar1b, Prkar2a, Prkar2b, Prkca, Prkce, Prkcg, Prkch, Prkci,
Prkcq, Prkcsh, Prkcz, Prkd2, Prkd3, Prkdc, Prkn, Prkra, Prkrip1, Prkx, Prl7a2, Prl8a2, Prlhr, Prlr, Prm2, Prmt2, Prmt3, Prmt6, Prmt8, Prmt9, Prnd, Prob1, Prodh, Prodh2, Prok2,
Prol1, Prorp, Prorsd1, Proser1, Proser2, Prox1, Prpf18, Prpf19, Prpf31, Prpf38a, Prpf38b, Prpf39, Prpf4, Prpf40a, Prpf40b, Prpf6, Prpf8, Prph, Prph2, Prpsap1, Prpsap2, Prr12, Prr14, Prr14l, Prr16,
Prr23a2, Prr27, Prr3, Prr33, Prr5, Prrc1, Prrc2a, Prrc2b, Prrc2c, Prrg2, Prrg4, Prrt1, Prrt1b, Prss16, Prss21, Prss23, Prss32, Prss33, Prss36, Prss38, Prss40, Prss41, Prss43, Prss45, Prss48,
Prss50, Prss56, Prss57, Prss8, Prtg, Prtn3, Prune1, Prune2, Prx, Psat1, Psca, Psd2, Psd3, Psd4, Psen1, Psen2, Psg16, Psg19, Psg29, Psip1, Pskh1, Psma1, Psma2, Psma4, Psma5,
Psma6, Psma7, Psmb1, Psmb10, Psmb2, Psmb5, Psmb6, Psmb7, Psmb8, Psmb9, Psmc3ip, Psmc4, Psmc5, Psmc6, Psmd1, Psmd10, Psmd11, Psmd12, Psmd13, Psmd14, Psmd3, Psmd4, Psmd5, Psmd6, Psmd7,
Psmd8, Psmd9, Psme1, Psme2, Psme3ip1, Psme4, Psmf1, Psmg1, Psmg2, Psmg3, Psmg4, Psph, Pstk, Pstpip1, Ptbp1, Ptbp2, Ptbp3, Ptcd2, Ptcd3, Ptch1, Ptch2, Ptdss1, Ptdss2, Pten, Pter,
Ptgdr, Ptger4, Ptges2, Ptges3l, Ptgfr, Ptgfrn, Ptgis, Ptgr1, Ptgr2, Ptgr3, Ptgs1, Ptgs2, Pth2r, Pthlh, Ptk2b, Ptk7, Ptn, Ptov1, Ptp4a1, Ptp4a2, Ptp4a3, Ptpa, Ptpn1, Ptpn11, Ptpn12
